muscle cell of abdominal 7 dorsal acute muscle 2
Drosophila melanogaster, FlyBase phenotype annotations (phenotypic class, or the anatomical structure affected)

Any muscle cell (FBbt:00005074) that is part of some abdominal 7 dorsal acute muscle 2 (FBbt:00058715).

Identifier: FBbt:00000911
Synonyms: A7 DA2 cell
Parent terms: is a muscle cell of A1-7 dorsal acute muscle 2; is a abdominal 7 dorsal acute muscle cell; part of abdominal 7 dorsal acute muscle 2

Genes whose perturbation gives this phenotype (1):
- numb (numb): numb<unspecified> PMID:9739121
